Gene list: skeletal muscle degeneration
Species: Mus musculus (genes given as human orthologs)
Database: Harmonizome dataset MPO Gene-Phenotype Associations
Description: pathological deterioration of skeletal muscle tissue, often accompanied by loss of function (Mammalian Phenotype Ontology, MP_0009415)
Link: http://www.informatics.jax.org/searches/Phat.cgi?id=MP:0009415
Set type: phenotype
Association: gene-phenotype associations from phenotyping studies of knockout mice
Measurement: association by various assays depending on phenotype

Genes (17):
- FKRP (fukutin related protein)
- EPG5 (ectopic P-granules 5 autophagy tethering factor)
- RYR1 (ryanodine receptor 1)
- DMD (dystrophin)
- ACVR1 (activin A receptor type 1)
- SGCB (sarcoglycan beta)
- CAPN3 (calpain 3)
- MYH4 (myosin heavy chain 4)
- DYSF (dysferlin)
- PFKM (phosphofructokinase, muscle)
- HMBS (hydroxymethylbilane synthase)
- CFL2 (cofilin 2)
- LMNA (lamin A/C)
- BAG3 (BAG cochaperone 3)
- LARGE1 (LARGE xylosyl- and glucuronyltransferase 1)
- ARSB (arylsulfatase B)
- MYOF (myoferlin)
